# perisynaptic space (GO:0099544)

Organism: Rattus norvegicus
Source: miEAA, GO Annotations indirect mature

microRNAs (1):
rno-miR-181a-5p
